Map2k3
Mus musculus, miEAA, miRTarBase mature

microRNAs (2):
- mmu-miR-124-3p
- mmu-miR-21a-5p
